Linker histone
Homo sapiens, Enrichr library Pfam Domains 2019

Set type: genes whose proteins contain a domain or belong to a family
Resource: https://pfam.xfam.org/

Genes (12):
H1-8, SHPRH, H1-1, H1-2, H1-9P, H1-5, H1-4, H1-10, H1-3, H1-0, H1-6, HP1BP3
